Organism: Homo sapiens
Source: Enrichr library lncHUB lncRNA Co-Expression
Set type: genes whose expression correlates most with the named gene across public RNA-seq samples
Resource: https://amp.pharm.mssm.edu/lnchub/

Genes (100):
SLCO1B1, C8G, ASPG, FGA, ARG1, SDSL, FGB, FTCD, GC, ASL, PLIN5, C8B, PPP2R1B, GOLT1A, ALB, VTN, MST1, MASP2, CPB2, SLC25A2, TM4SF5, BCL2L10, C5, LRG1, APOC3,
IGFBP1, SDS, RIDA, APOC4-APOC2, G6PC1, F11, RBP4, CFHR2, HPD, ITIH2, SLC22A25, MYH4, APOC2, SLC25A15, HGFAC, SLC43A1, F7, LEPR, GLTPD2, ITIH3, F12, ANG, SERPINA1, PLA2G12B, SLC38A4,
FGL1, HGD, ITIH4, ANGPTL3, HSD17B2, ASGR1, HPX, GOT1, HAO1, PLGLB2, AMDHD1, CFHR1, ZMYND15, SERPINA10, CA5A, PON1, CYP2C18, TFR2, AMBP, SMLR1, LBP, SPRYD4, CREB3L3, FGG, TTC39C,
UGT2B15, GK, ZFAND2A, APOA5, GPT, CFH, PLGLB1, APOC1, SERPINF2, CPS1, ITIH1, HAL, PROC, AGXT, APOA4, KLKB1, APCS, F2, C4BPB, THPO, ASGR2, CTH, ABCG5, SERPINA2, PON3

Set: LINC00313
